# biotinidase activity (GO:0047708)

Organism: Mus musculus
Source: miEAA, GO Annotations indirect mature

microRNAs (1):
- mmu-miR-149-5p
